Organism: Caenorhabditis elegans
Source: WormEnrichr library GO Biological Process GeneRIF Predicted zscore
Set type: genes predicted for the term from their co-expression with genes already linked to it

Genes (200):
H05L14.2, inpp-4B, duo-3, zim-3, nemp-1, him-1, duo-1, athp-2, herd-1, ani-2, pid-5, kin-4, Y57A10A.31, Y48G1C.8, F25G6.9, Y35H6.3, egl-45, npp-21, rad-54.L, msh-2, ZK688.5, apc-17, rev-3, parg-1, natc-1,
sqv-5, C16A11.4, rod-1, snpc-4, gld-3, Y53F4B.9, him-6, heri-1, T07C4.3, glh-2, tim-1, ima-2, npp-12, smc-4, R119.1, F54E12.2, K11H3.4, apc-1, dna-2, lotr-1, T19B4.5, smc-6, mip-2, pole-1, M04F3.5,
ntl-2.2, rpn-1, isw-1, npp-6, C09D4.4, nos-3, sep-1, wdr-5.3, dog-1, F56C9.6, htp-3, lin-36, lex-1, T11G6.5, memi-1, clk-2, npp-9, nte-1, Y37H2A.18, him-17, npp-14, gsox-1, gex-3, D1044.6, npp-3,
sin-3, hsr-9, Y57A10A.4, ect-2, zwl-1, glp-1, cbd-1, T23H2.3, mrp-7, F45F2.10, H04D03.2, nefr-1, scc-2, par-3, drp-1, sumv-1, T16G12.6, T21B10.3, C14B1.7, Y56A3A.16, cgh-1, spd-5, pgap-1, dcaf-1, F26G1.1,
Y65A5A.2, rpn-2, xpf-1, C30G12.6, F56C9.10, catp-6, ufd-3, rtel-1, prg-1, wrn-1, K11H3.8, wago-4, ztf-20, chs-1, cye-1, C32D5.10, hrde-1, top-3B, rcor-1, parp-1, dgk-4, icp-1, hpo-40, crml-1, wago-1,
citk-2, msh-6, ptc-1, C27F2.7, bath-40, ego-1, par-4, gla-3, B0511.12, puf-8, psme-4, btf-1, npp-15, C16A11.3, C27D9.1, R11D1.1, F26F2.7, M116.5, mut-7, bath-19, acs-13, Y59A8B.21, usp-4, athp-1, dock-11,
K09D9.12, Y57A10A.1, ddx-19, rga-3, such-1, K05C4.4, atl-1, npp-7, met-2, nos-1, hcp-1, smgl-2, imb-3, Y41D4B.4, K12D12.5, npp-10, gld-4, ints-1, ythc-2, klp-19, R06C7.2, hira-1, F33E11.3, mre-11, tbc-2,
nmy-2, pold-1, morc-1, wee-1.3, orc-1, ints-2, rme-2, rrf-3, tbcd-1, mrp-4, uba-1, T26A5.2, bltp-2, dgtr-1, C01F1.6, mel-28, dagl-2, efa-6, zyg-9, xnd-1, polq-1, let-711, R10H10.7, rmh-1, mask-1

Gene list: RNA processing (GO:0006396)
